GO term: positive regulation of timing of anagen
Species: Sus scrofa
Database: Gene Ontology annotations
Description: Any process that activates or increases the frequency, rate or extent of timing of anagen, the growth phase of the hair cycle.
Identifier: GO:0051885
Parent terms: is a positive regulation of hair follicle maturation; is a regulation of timing of anagen
Regulates: positively regulates anagen
Aspect: biological process
Evidence codes: IEA electronic annotation

Genes annotated directly (1):
- WNT5A (Wnt family member 5A): involved in, IEA
